TG(22:1(13Z)/22:4(7Z,10Z,13Z,16Z)/22:4(7Z,10Z,13Z,16Z))
Homo sapiens, Harmonizome dataset HMDB Metabolites of Enzymes

Link: http://www.hmdb.ca/metabolites/HMDB51773
Set type: metabolite
Association: protein-metabolite associations by manual literature curation
Measurement: association by literature curation

Genes (34):
MOGAT3, PNPLA3, APOA1, PNPLA4, CES1, PNLIPRP2, SLC27A1, APOB, CPT1B, CPT2, CPT1A, MGLL, LIPG, PLB1, LIPC, CD36, CEL, APOA5, LPL, CETP, LIPF, DGAT1, PNLIPRP1, APOE, LIPA,
LIPE, MTTP, APOA4, DGAT2, P4HB, APOC3, MOGAT1, PNLIP, MOGAT2
